Organism: Homo sapiens
Source: Harmonizome dataset PFOCR Pathway Figure Associations 2024
Set type: pathway
Association: protein-pathway associations extracted from figures in published literature
Measurement: association by literature curation

Genes (14):
BAX, FGFR1, GATA1, HIF1A, HK2, METTL3, MMP2, MMP9, MYC, SENP1, SIRT3, STAT3, UBE2T, ZEB1

Gene set: PMC10882314__F2
Emerging role of SENP1 in tumorigenesis and cancer therapy (Pathway Figure Optical Character Recognition, )
Study: PMC10882314
Link: https://pfocr.wikipathways.org/figures/PMC10882314__F2.html
